Organism: Homo sapiens
Source: ChEA3 tissue library, upper GI
Content: genes co-expressed with the factor in samples of this tissue

Co-expressed genes (300):
HINFP, HTRA4, AL136097.1, C5AR2, AC009060.1, SLC35E3, SLC25A16, NXNL2, TFPI, TRIM72, TRIM73, TMEM45A, ZC3H11D, ASB3, TRAPPC3L, HLA-DQA1, TBR1, MPV17L, CFAP69, CHST12, RPAP2, WDPCP, C15orf40, KLRD1, CYP46A1,
CYSLTR1, SRD5A1, FBXO15, CACNB4, SPIB, MIPOL1, MAB21L3, SGK3, C2CD3, PCDHA4, HTN1, TMEM212, CCDC169, FSIP2, OPHN1, FCRL5, L2HGDH, TSLIG3C, CNTNAP3B, CLN5, MCF2L2, TBC1D8B, ASB4, RP11-749H20.3, IGHVII-30-43,
ADH4, ACBD7, ZNF382, SPATA6L, SAG, POTEC, ZNF333, LRRC57, ZNF37BP, TCAF2, APBA3, CCDC144A, ZNF891, KYNU, ZKSCAN3, ZNF493, RP11-124L9.2, NOPCHAP1, LINC02898, ZBTB8B, PARP15, SHISA9, INTU, AP002962.1, CDKL5,
XRCC2, SCLY, RILPL1, CFAP74, CATSPERG, FGF13, RNFT2, GPR137C, NEDD4, KIAA1328, AC004813.1, CCDC125, ZNF850, SLFN12L, CFAP54, ADAM32, ZNF791, SLC30A4, ASTN2, ACSM2A, LCLAT1, SPINK9, SPTLC3, REL, HELB,
HERC2P8, CCDC122, MOG, USP33, IL12RB1, RP11-313J2.1, ORAI2, CCDC200, CDC20B, GNRHR2, SLC2A5, AGMAT, MMS22L, ZNF445, RP11-153M7.3, EFCAB5, LMNTD1, FBXL18, ITK, RPS4XP23, FADS6, ZSCAN30, CCDC90B, FAM228B, HERC2P5,
PRAMEF14, AC018463.5, TCF7L2, SEC14L6, MOGAT3, ELF2, HNRNPA1P54, SETP4, ZFP82, TOGARAM2, ZNF224, CLN3, A1BG, FAM241A, KPNA5, TTC7B, RP11-111M22.2, OPRD1, ADAMTSL3, MRNIP, RP5-1000K24.2, LRRC69, PRDM5, CACNA1A, ZNHIT3,
NANOG, RBMX2P1, ZNF774, MINAR2, FAM221A, SULT1B1, AC067945.3, RP11-106E7.1, FBXO48, SPP2, ALPK1, MYCBPAP, HDAC1P1, CDH18, LRRC74B, C2orf92, FAM153B, CPT1C, UGGT2, NXPE3, NAV3, TMEM192, GRAMD4P3, MTRFR, GYG2P1,
FRK, ZNF583, GDPGP1, ALG14, PLPP2, SERAC1, MED17, MIX23P3, CA5A, ACOT11, COL19A1, RP11-1042B17.1, MTO1, REXO1L1P, SYTL2, AP3B2, FAM238B, TPRXL, ZNF37A, CCL5, CEP43, XAF1, RPS4XP20, PUS7L, ZNF556,
ABRAXAS1, SHISA8, ZNF557, USHBP1, FAM153A, ZNF674, ATXN3, ORC6, CERT1, MMAB, USP49, ZNF432, ZSCAN18, FN3K, TNFRSF13C, ERVW-1, C4orf36, CA5B, RP11-422P24.9, NFX1, AC109486.1, RSKR, RP11-241F15.10, BROX, APOBEC3D,
CATSPERB, LY9, DNAL1, TMEM236, ZNF83, ADAMTS4, RP11-229P13.2, ZNF471, RP5-961K14.2, ZBTB37, WSB1, PAEP, ASRGL1, FCRL1, C2CD2L, BBIP1, SAGE1, RP11-420H19.3, ILDR1, SCD5, FTO, RP11-126M14.1, AP006285.1, AP006285.2, CYB5R5,
ZNF506, DDHD1, KRT18P35, CTD-2521M24.4, ATP5MC1P6, KCNE1, CSMD2, SFXN2, TCF25, C10orf67, MCPH1, NAGK, DLGAP2, AC012671.2, AC009299.4, UBE2D4, TMEM134, AC110926.4, IDO2, MAN1C1, ODF2L, SLC24A2, ST3GAL2, C2orf81, USE1,
CFAP144P1, BTBD1, ZNG1A, ZNF785, CACNA1D, SLC4A1AP, MORN3, ZNF280D, ZNF527, RP11-580J4.1, DELEC1, OR5AK3P, TNFAIP8, HAUS8, RPS20P24, RPL18AP3, C19orf25, RP11-325O24.5, AC005255.6, STAG3L3, AF111168.1, ZNF519, SLC35F4, IFT20, WHAMM

Transcription factor: ZNF714 (zinc finger protein 714)
